Set: HMGA2
Species: Homo sapiens
Database: Harmonizome dataset Pathway Commons Protein-Protein Interactions
Description: high mobility group AT-hook 2. This gene encodes a protein that belongs to the non-histone chromosomal high mobility group (HMG) protein family. HMG proteins function as architectural factors and are essential components of the enhancesome. This protein contains structural DNA-binding domains and may act as a transcriptional regulating factor. Identification of the deletion, amplification, and rearrangement of this gene that are associated with myxoid liposarcoma suggests a role in adipogenesis and mesenchymal differentiation. A gene knock out study of the mouse counterpart demonstrated that this gene is involved in diet-induced obesity. Alternate transcriptional splice variants, encoding different isoforms, have been characterized. [provided by RefSeq, Jul 2008] (NCBI Entrez Gene Database, 8091)
Link: http://www.ncbi.nlm.nih.gov/gene/8091
Set type: interacting protein
Association: protein-protein associations from low-throughput or high-throughput protein-protein interaction data
Measurement: association by data aggregation

Genes (186):
TOP1 SRP9 RTRAF HNRNPDL MSH6 APTX DDB2 REPIN1 RPL38 NFAT5 H1-4 CSNK2A2 SSRP1 TRMT61A RPL22 RPL31 MSI2 FBL SYNE1 MRPS23 CSNK2A1 ALYREF LMNB1 FOXK1 CIRBP
SYNCRIP NFKB1 DNAJC9 HNRNPA0 ALKBH2 SMAD1 POLR2E NUCLEOLIN HDGF PRMT6 RPS23 SUB1 CMAS HNRNPA1 GLUD1 SMAD3 DDB1 ERI1 XRCC5 RPL8 EP400 RPL27A H4C6 POU2F1 ASPH
HSPA9 PXN RPS25 SET SSBP1 HSPA8 RPA3 POLR3H RPS6 PTBP1 YBX3 HMGA1 PRKCA HNRNPU RPS7 ASF1A HMGB1 TIAL1 RPL17 PNKP POLR3F RNASEH1 HNRNPA3 POLR2H RPL24
RPS3A RPS13 POLR3D SRP14 MPG RPS4X MGME1 LYZ CDK1 XRCC6 HNF1A MSH3 ZNF787 SMAD5 ATF2 POLB RFC1 RPL23A RPS10 RFC3 H1-5 PIAS3 SOX9 POLR1C RFC5
TFAM POLR3A DUS3L RPA2 H1-10 POLR3B HNRNPD YBX1 TP53 HMGB2 TIA1 RPS4Y2 HNRNPAB C19orf53 METTL17 PARP1 PRMT1 LSM14B XRCC1 MACF1 KIFC1 SMAD9 IMPDH2 ZC3H15 RPL23
THAP11 MSH2 PRKDC H1-0 RPS24 RBM39 DECR2 PSIP1 MRPS9 DAZAP1 PA2G4 MAP4 SSB RPS26 H1-2 ARID3B RPS3 RNMT CNBP APEX1 DIS3L2 RPL26 RPS4Y1 TFPI RPA1
LSM14A RELA POLR3E ARID3A RPS14 MRPS2 RB1 U2AF2 PCBP2 SNRPD3 DDX5 PARP2 RPS11 RPS15A HP1BP3 FN1 UBC POLR3C RFC4 MORF4L2 HNRNPA2B1 RPS8 LIG3 RFC2 LSM2
RPL35 RECQL PCBP1 HMGB3 NPM1 SMARCAL1 SMARCA5 POLG DDX1 TRMT6 PABPN1
